cone-rod dystrophy 20
Xenopus tropicalis, Alliance of Genome Resources disease annotations

A cone-rod dystrophy that has material basis in homozygous or compound heterozygous mutation in the POC1B gene on chromosome 12q21.

Identifier: DOID:0111026
Synonyms: CORD 20; CORD20; POC1B-RELATED CONDITION; POC1B-RELATED DISORDERS
Parent terms: is a cone-rod dystrophy; is a retinitis pigmentosa
Evidence codes: IEA electronic annotation

Associated genes (1):
- poc1b (POC1 centriolar protein B): implicated via orthology, IEA based on POC1B (Hsa)
